Gene list: SYK
Organism: Homo sapiens
Source: Harmonizome dataset KEA Substrates of Kinases
Set type: kinase
Association: substrate-kinase associations from low-throughput or high-throughput phosphoproteomics data
Measurement: association by data aggregation
spleen tyrosine kinase. This gene encodes a member of the family of non-receptor type Tyr protein kinases. This protein is widely expressed in hematopoietic cells and is involved in coupling activated immunoreceptors to downstream signaling events that mediate diverse cellular responses, including proliferation, differentiation, and phagocytosis. It is thought to be a modulator of epithelial cell growth and a potential tumour suppressor in human breast carcinomas. Alternatively spliced transcript variants encoding different isoforms have been found for this gene. [provided by RefSeq, Mar 2010] (NCBI Entrez Gene Database, 6850)
Link: http://www.ncbi.nlm.nih.gov/gene/6850

Genes (49):
SHC1, CBL, LAT2, PRKD1, JAK1, MAPK3, PRKCB, SH3BP2, FCGR2C, DBNL, EMB, LAT, LCP2, TNFRSF1A, STAT5A, GCSAM, PRKACA, SRC, PTK2B, TYROBP, CD79A, TAMALIN, TUBA4A, PLCG2, SYK,
SNCA, IL15RA, BLNK, FGR, BTK, LCK, HCLS1, POU2AF1, NRIP1, TUBA1A, SWAP70, DUSP3, MAPT, FYN, IKZF1, ITGB3, RHBG, PRKCA, SLC4A1, FCGR2A, MAP4K1, RPS6KA1, PIP5K1B, PLCG1
